Relations of Homo sapiens ENTPD5 in MSigDB transcription factor motif sets, through Pathway Commons

ENTPD5 has its expression controlled by PDX1.